Set: MP_ABNORMAL_SYNAPTIC_GLUTAMATE_RELEASE
Species: Mus musculus
Database: MSigDB 2026.2.Mm, Mammalian Phenotype Ontology
Description: aberrant secretion across synapses of the major excitatory neurotransmitter of the central nervous system (CNS), which acts through both ligand gated ion channels (ionotropic receptors) and G protein-coupled (metabotropic) receptors
Exact source: MP:0004494

Members (14):
Adgrl1 Gdi1 Kcnj6 Mapk8ip2 Nos1 Nrxn1 Rora Slc17a8 Slc1a3 Snap25 Sstr1 Sstr2 St3gal5 Tafa5
